preprotein
Homo sapiens, Harmonizome dataset GeneRIF Biological Term Annotations

Set type: biological term
Association: gene-biological term associations from literature-supported statements describing functions of genes
Measurement: association by literature curation

Genes (8):
- DNAJC15 (DnaJ heat shock protein family (Hsp40) member C15)
- OTC (ornithine transcarbamylase)
- TIMM23 (translocase of inner mitochondrial membrane 23)
- TOMM20 (translocase of outer mitochondrial membrane 20)
- TOMM5 (translocase of outer mitochondrial membrane 5)
- TOMM6 (translocase of outer mitochondrial membrane 6)
- TOMM7 (translocase of outer mitochondrial membrane 7)
- TOMM70 (translocase of outer mitochondrial membrane 70)
